GO term: succinate-CoA ligase (GDP-forming) activity
Species: Escherichia coli K-12
Database: Gene Ontology annotations
Description: Catalysis of the reaction: GTP + succinate + CoA = GDP + succinyl-CoA + phosphate.
Identifier: GO:0004776
Parent terms: is a succinate-CoA ligase activity
Aspect: molecular function
Evidence codes: EXP inferred from experiment; IBA biological aspect of ancestor; IEA electronic annotation

Genes annotated directly (4):
- AllF: enables, IBA
- yahF (putative acyl-CoA synthetase YahF): enables, IBA
- sucD (succinyl-CoA synthetase subunit alpha): enables, EXP PMID:10353839; IBA; IEA
- sucC (succinyl-CoA synthetase subunit beta): enables, EXP PMID:10353839; IEA
